Phenotype: abdominal lateral pentascolopidial chordotonal organ lch5
Species: Drosophila melanogaster
Database: FlyBase phenotype annotations (phenotypic class, or the anatomical structure affected)
Description: Pentascolopidial chordotonal organ located in the lateral sensory cluster of the embryonic/larval abdominal segment. Each of the five scolopidia that constitute the lch5 organ contains a sensory unit composed of a neuron and a scolopale cell, and two accessory cells between which the sensory unit is stretched: a cap cell at the dendritic side and a ligament cell at the axonal side of the neuron (Halachmi et al., 2016). The cap and the ligament cells of all five organs are anchored to the cuticle by two cap attachment cells and one ligament attachment cell (Halachmi et al., 2016). The neuron, scolopale, cap, ligament and cap attachment cells of each scolopidium are derived from a single ato-expressing precursor through four asymmetric cell divisions (Halachmi et al., 2016).
Identifier: FBbt:00002831
Parent terms: is a larval sense organ; is a pentascolopidial chordotonal organ; part of larval lateral sensory cluster of A1-7
Child terms with annotated genes: abdominal 1 lateral pentascolopidial chordotonal organ lch5 (18); abdominal 2 lateral pentascolopidial chordotonal organ lch5 (18); abdominal 3 lateral pentascolopidial chordotonal organ lch5 (18); abdominal 4 lateral pentascolopidial chordotonal organ lch5 (18); abdominal 5 lateral pentascolopidial chordotonal organ lch5 (18); abdominal 6 lateral pentascolopidial chordotonal organ lch5 (18); abdominal 7 lateral pentascolopidial chordotonal organ lch5 (18); lch5 cap attachment cell (2); lch5 ligament attachment cell (4)

Genes whose perturbation gives this phenotype (26):
- trh (trachealess): trh<10512> PMID:11500838
- vvl (ventral veins lacking): vvl<unspecified> PMID:12702660; vvl<H599> PMID:12702660
- gcm (glial cells missing): gcm<N7-4> (embryonic stage 16) PMID:15296720
- ninaE (neither inactivation nor afterpotential E): ninaE<17> (third instar larval stage) PMID:31447373
- pinta (prolonged depolarization afterpotential (PDA) is not apparent): pinta<1> (third instar larval stage) PMID:31447373
- salm (spalt major): salm<3> (increased number) PMID:11171397; salm<1> (increased number) PMID:11171397
- btv (beethoven): btv<1> PMID:14673076; btv<k07109b> PMID:14673076
- spi (spitz): spi<1> PMID:11171397
- Nrg (Neuroglian): Nrg<l4> PMID:16554482
- rho (rhomboid): rho<7M43> PMID:11171397; rho<PΔ5> PMID:11171397; rho<PΔ38> PMID:15296720
- santa-maria (scavenger receptor acting in neural tissue and majority of rhodopsin is absent): santa-maria<1> (third instar larval stage) PMID:31447373
- rdhB (retinol dehydrogenase B): rdhB<1> (third instar larval stage) PMID:31447373
- aop (anterior open): aop<1> PMID:12874129
- abd-A (abdominal A): abd-A<D24> PMID:15296720
- Cont (Contactin): Cont<ex956> PMID:16554482
- ato (atonal): ato<1> PMID:11171397
- Nrx-IV (Neurexin IV): Nrx-IV<4304> PMID:16554482
- ttk (tramtrack): ttk<rM730> PMID:11743021
- ninaG (ninaG): ninaG<P330> (third instar larval stage) PMID:31447373
- Pdh (Photoreceptor dehydrogenase): Pdh<1> (third instar larval stage) PMID:31447373
- spen (split ends): spen<poc361> (germline clone) PMID:10704397; spen<3> (germline clone) PMID:10704397; spen<poc231> (germline clone) PMID:10704397; 1 more
- hth (homothorax): hth<05745> PMID:15296748
- atk (artichoke): atk<23> (embryonic stage) PMID:24496014; atk<EY07139> (embryonic stage) PMID:24496014
- Rfx (Rfx): Rfx<49> PMID:12403718
- Ndg (Nidogen): Ndg<Δ1.4> (third instar larval stage) PMID:30567930
- aos (argos): aos<Δ7> (increased number) PMID:11171397

Further genes annotated to more specific terms (9):
- btd (buttonhead)
- drk (downstream of receptor kinase)
- Egfr (Epidermal growth factor receptor)
- insc (inscuteable)
- lola (longitudinals lacking)
- pnt (pointed)
- Ras85D (Ras oncogene at 85D)
- rib (ribbon)
- Sos (Son of sevenless)
